Organism: Dictyostelium discoideum
Source: Gene Ontology annotations
Aspect: biological process
Evidence codes: TAS traceable author statement

Genes annotated directly (1):
- gskA (GSK family protein kinase): acts upstream of or within, TAS PMID:15366765

Further genes annotated to more specific terms (16):
- ctnA (component of the counting factor complex)
- DDB_G0272999 (polycystin-2-like protein)
- DDB_G0287845 (hypothetical protein)
- DDB_G0288147 (PKC domain-containing protein, PE/DAG binding)
- DDB_G0288977 (IQGAP-related protein)
- dio3 (thyroxine 5'-deiodinase)
- frmA (FERM domain-containing protein)
- frmB (Band 4.1 domain-containing protein)
- gbpD (RasGEF domain-containing protein)
- gpaH (G-protein subunit alpha 8)
- krsB (MST subfamily kinase)
- rapA (Ras GTPase)
- rapB (Ras GTPase)
- rapC (Ras GTPase)
- rapgapB (RapGAP/RanGAP domain-containing protein)
- rasG (Ras GTPase)

GO term: regulation of cell adhesion
Any process that modulates the frequency, rate or extent of attachment of a cell to another cell or to the extracellular matrix.
Identifier: GO:0030155
Parent terms: is a regulation of cellular process
Regulates: regulates cell adhesion
Child terms with annotated genes: negative regulation of cell adhesion (4); regulation of cell-substrate adhesion (12); regulation of cell-cell adhesion (7); positive regulation of cell adhesion (5)
